GO term: heterotrimeric G-protein binding
Species: Drosophila melanogaster
Database: Gene Ontology annotations
Description: Binding to a heterotrimeric G-protein.
Identifier: GO:0032795
Parent terms: is a protein-containing complex binding
Aspect: molecular function
Evidence codes: ISS sequence or structural similarity

Genes annotated directly (1):
- Octalpha2R (alpha2-adrenergic-like octopamine receptor): enables, ISS PMID:16091152
